Disease: developmental and epileptic encephalopathy 7
Species: Homo sapiens
Database: Alliance of Genome Resources disease annotations
Description: A developmental and epileptic encephalopathy characterized by infantile onset of refractory seizures, delayed neurological development, and persistent neurologic abnormalities that has material basis in heterozygous mutation in the KCNQ2 gene on chromosome 20q13.
Identifier: DOID:0080462
Synonyms: DEE7; early infantile epileptic encephalopathy 7; EIEE7; KCNQ2-related epileptic encephalopathy; KCNQ2-related neonatal epileptic encephalopathy
Parent terms: is a early infantile epileptic encephalopathy; is a autosomal dominant disease; is a developmental and epileptic encephalopathy
Evidence codes: IAGP association of genotype and phenotype; IEA electronic annotation

Associated genes (4):
- KCNQ2 (potassium voltage-gated channel subfamily Q member 2): implicated via orthology, IEA based on KCNQ (Dme), Kcnq2 (Mmu) | implicated, IAGP
- KCNQ5 (potassium voltage-gated channel subfamily Q member 5): implicated via orthology, IEA based on KCNQ (Dme)
- KCNQ4 (potassium voltage-gated channel subfamily Q member 4): implicated via orthology, IEA based on KCNQ (Dme)
- KCNQ3 (potassium voltage-gated channel subfamily Q member 3): implicated via orthology, IEA based on KCNQ (Dme)
